# embryonic cranial skeleton morphogenesis

Organism: Bos taurus
Source: Gene Ontology annotations
Aspect: biological process
Evidence codes: IBA biological aspect of ancestor; IEA electronic annotation; ISS sequence or structural similarity

The process in which the anatomical structures of the cranial skeleton are generated and organized during the embryonic phase.

Genes annotated directly (5):
- EIF4A3 (eukaryotic translation initiation factor 4A3): involved in, ISS; IEA
- IRX5 (iroquois homeobox 5): involved in, IEA
- PDGFRA (platelet derived growth factor receptor alpha): involved in, IBA
- TFAP2A (transcription factor AP-2 alpha): involved in, ISS
- TWIST1 (twist family bHLH transcription factor 1): involved in, IEA

Further genes annotated to more specific terms (3):
- HOXA1 (homeobox A1)
- MTHFD1L (methylenetetrahydrofolate dehydrogenase (NADP+ dependent) 1 like)
- NIPBL (NIPBL cohesin loading factor)

Identifier: GO:0048701
Synonyms: embryonic cranium morphogenesis
Parent terms: is a embryonic skeletal system morphogenesis; part of cranial skeletal system development
Child terms with annotated genes: embryonic neurocranium morphogenesis (2); embryonic viscerocranium morphogenesis (2)
